Organism: Homo sapiens
Source: DisGeNET, curated associations
Class: Sign or Symptom

Associated genes (9):
- ACHE (acetylcholinesterase (Yt blood group)): score 0.30; CTD; 1 papers
- ADORA2A (adenosine A2a receptor): score 0.30; CTD; 1 papers
- ADRB2 (adrenoceptor beta 2): score 0.30; CTD; 4 papers
- ATP7A (ATPase copper transporting alpha): score 0.30; CTD; 1 papers
- CHRM4 (cholinergic receptor muscarinic 4): score 0.30; CTD; 1 papers
- CYP2D6 (cytochrome P450 family 2 subfamily D member 6 (gene/pseudogene)): score 0.30; CTD; 1 papers
- HTR1A (5-hydroxytryptamine receptor 1A): score 0.30; CTD; 1 papers
- SCN8A (sodium voltage-gated channel alpha subunit 8): score 0.30; CTD; 1 papers
- TRH (thyrotropin releasing hormone): score 0.30; CTD; 2 papers

Disease: Resting Tremor
UMLS: C0234379
